# arthrogryposis, distal, type 1C

Organism: Homo sapiens
Source: GenCC gene-disease validity submissions

Genes (1):
- MYL11 (myosin light chain 11): strong (autosomal recessive, Labcorp Genetics (formerly Invitae)) PMID:32707087; strong (autosomal dominant, Labcorp Genetics (formerly Invitae)) PMID:32707087; strong (autosomal recessive, G2P) PMID:32707087; limited (autosomal dominant, G2P) PMID:32707087; 2 more

Identifier: MONDO:0030847
